Organism: Drosophila melanogaster
Source: FlyEnrichr library GO Molecular Function 2018
Set type: genes annotated to a Gene Ontology molecular function

Genes (94):
- Atf3 (Activating transcription factor 3)
- bcd (bicoid)
- bi (bifid)
- Boh1 (Buddy of Hmr 1)
- CG1024 (uncharacterized protein)
- CG10462 (uncharacterized protein)
- CG10543 (uncharacterized protein)
- CG10654 (uncharacterized protein)
- CG11398 (uncharacterized protein)
- CG11456 (uncharacterized protein)
- CG11906 (uncharacterized protein)
- CG12071 (uncharacterized protein)
- CG12299 (uncharacterized protein)
- CG1233 (uncharacterized protein)
- CG12769 (uncharacterized protein)
- CG14710 (uncharacterized protein)
- CG15269 (uncharacterized protein)
- CG1529 (uncharacterized protein)
- CG17803 (uncharacterized protein)
- CG18011 (uncharacterized protein)
- CG1965 (uncharacterized protein)
- CG2116 (uncharacterized protein)
- CG2120 (uncharacterized protein)
- CG2129 (uncharacterized protein)
- CG3032 (uncharacterized protein)
- CG30431 (uncharacterized protein)
- CG3065 (uncharacterized protein)
- CG31224 (uncharacterized protein)
- CG31612 (uncharacterized protein)
- CG32767 (uncharacterized protein)
- CG3281 (uncharacterized protein)
- CG3407 (uncharacterized protein)
- CG34376 (uncharacterized protein)
- CG3847 (uncharacterized protein)
- CG43347 (uncharacterized protein)
- CG4360 (uncharacterized protein)
- CG4374 (uncharacterized protein)
- CG4424 (uncharacterized protein)
- CG4730 (uncharacterized protein)
- CG6689 (uncharacterized protein)
- CG6791 (uncharacterized protein)
- CG6813 (uncharacterized protein)
- CG7987 (uncharacterized protein)
- CG8478 (uncharacterized protein)
- CG9609 (uncharacterized protein)
- CG9727 (uncharacterized protein)
- CG9932 (uncharacterized protein)
- da (daughterless)
- dati (datilografo)
- ewg (erect wing)
- GATAd (GATAd)
- GATAe (GATAe)
- grau (grauzone)
- grn (grain)
- Hr38 (Hormone receptor-like in 38)
- Hr39 (Hormone receptor-like in 39)
- Hr4 (Hormone receptor 4)
- hry (hairy)
- Hsf (Heat shock factor)
- indra (indra)
- Jra (Jun-related antigen)
- kay (kayak)
- kipf (kipferl)
- MED8 (Mediator complex subunit 8)
- nau (nautilus)
- Neu2 (Neuroectoderm-expressed 2)
- Nf-YC (Nuclear factor Y-box C)
- NFAT (NFAT nuclear factor)
- ova (ovaries absent)
- pb (proboscipedia)
- Pbp45 (PSEA-binding protein 45kD)
- Pbp49 (PSEA-binding protein 49kD)
- Pbp95 (PSEA-binding protein 95kD)
- pho (pleiohomeotic)
- phol (pleiohomeotic like)
- Plzf (Promyelocytic leukemia zinc finger)
- pnr (pannier)
- Ptx1 (Ptx1)
- Rfx (Rfx)
- sage (salivary gland-expressed bHLH)
- sim (single-minded)
- srp (serpent)
- Sry-beta (Serendipity beta)
- Sry-delta (Serendipity delta)
- Ssdp (Sequence-specific single-stranded DNA-binding protein)
- Tbp (TATA binding protein)
- Trf (TBP-related factor)
- Trf2 (TATA box binding protein-related factor 2)
- ttk (tramtrack)
- Utx (Utx histone demethylase)
- wor (worniu)
- zen (zerknullt)
- zf30C (zinc finger protein 30C)
- zfh2 (Zn finger homeodomain 2)

Gene list: core promoter proximal region sequence-specific DNA binding (GO:0000987)
